# branched-chain amino acid transport

Organism: Saccharomyces cerevisiae S288C
Source: Gene Ontology annotations
Aspect: biological process
Evidence codes: IEA electronic annotation

The directed movement of branched-chain amino acids into, out of or within a cell, or between cells, by means of some agent such as a transporter or pore. Branched-chain amino acids are amino acids with a branched carbon skeleton without rings.

Genes annotated directly (3):
- AVT1 (Avt1p): involved in, IEA
- AVT3 (Avt3p): involved in, IEA
- AVT4 (Avt4p): involved in, IEA

Further genes annotated to more specific terms (1):
BAP2

Identifier: GO:0015803
Synonyms: branched-chain aliphatic amino acid transport; branched-chain amino-acid anion transport
Parent terms: is a carboxylic acid transport; is a nitrogen compound transport
Child terms with annotated genes: L-leucine transport (1)
